Organism: Homo sapiens
Source: ChEA3 tissue library, urinary
Content: genes co-expressed with the factor in samples of this tissue

Co-expressed genes (300):
POU2AF2, THEM6, RBBP8NL, RIPK4, TJP3, TOM1L2, GRIN2D, LPCAT4, CLIC3, IGKV2OR2-10, MMEL1, RP11-34P13.16, PLXNA1, WNT10A, LAMA5, KRT19, VGLL1, RAI1, TFAP2C, FOXO6, NHSL3, LOC440461, UNC93B1, CAPN1, ARHGAP23,
KRT13, WNT7B, SOX21, ELF3, COMT, MISP, SPINT1, RARG, PEDS1-UBE2V1, CLDN4, PPP1R3D, SACK1H, RP11-205A8.3, SLC29A3, RP11-81M19.3, TNFRSF1A, NECTIN1, TTC22, ACTL10, TEKT5, CDC42BPG, RNPEP, VILL, MYH14, MB,
SPINT2, PTGER4, RP11-757F18.3, NTF4, PRICKLE3, CH507-42P11.2, SIK1, ABCA7, EPN3, FUT3, DDR1, IFNL3P1, PDLIM1, LRRC24, RAP2B, RHOV, RNPEPL1, BCL9L, PVRIG2P, PKP3, CTD-2135J3.4, NXPH4, PRSS22, CRACDL, RP11-298A10.2,
TRIM29, DIPK2A, PLEKHH3, SH3BP1, RP13-766D20.1, C6orf132, ANXA11, ZNF385A, JUP, HSD17B1P1, OTUD1, DGKQ, GIPC1, RP11-706C16.13, B3GALT4, LSR, GJD3, NAPRT, RP11-5A19.5, SMIM22, TINCR, OVOL2, BBLN, UPK3B, FBLN1,
FGD3, ALOX15, P2RY2, LY6E, IER5, DLK2, LYPD3, MICALL1, PROM2, S100P, SRMS, PHLDA3, ALPG, DGCR2, PCNX3, RP11-253M7.3, MAPK13, SLC75A1, CNOT12, RP11-529A4.7, MSX2, RP11-404P21.8, TMC4, TRIM16, RP11-434C1.4,
DUSP5, RP11-719K4.3, HDAC10, GMIP, FOXQ1, PLXNB2, RAB25, CTB-60B18.23, SREBF2, KCNK7, CEP170B, STXBP2, CTB-60B18.22, RP11-598D12.4, BNIP5, FAM110A, ZNF750, JDP2, RNF223, CORO1B, ABHD16B, SRC, ARSH, TMEM238, CH17-431G21.1,
HNRNPA1P33, TRAF4, TMC6, LRP5, NR2F6, WFS1, PRICKLE4, ARHGAP27, REEP4, CORO2A, TACSTD2, SNCG, ARRDC1, ITGB4, PPP1R13L, GPR78, OR4K7P, PWWP2B, GPC1, CYBA, TRIM31, SCRIB, LGALS3BP, RP11-1166P10.1, EVPL,
SERINC2, LY6D, LGALS9C, PRR15, CNNM4, GALNT2, ZBTB7A, CGB7, AVPI1, RP11-544M22.13, PACSIN3, CHPF, FSCN2, CCL17, CEBPA, CIMAP2, KIFC2, CNKSR1, DEFB119, ZBTB42, MBOAT7, SLC35A2, BCAT2, GRN, MAN2B1,
SLC16A8, CBLC, RAB40C, CSTB, ESRP2, UPK1B, BCAP31, MUC20, NIBAN2, CC2D1A, ZBTB7B, GAK, IGFL1P1, KRT17P1, MKNK2, CRYBG2, OGFR, OVOL1, KAZALD1, PTPRU, LAD1, TBC1D2, MPRIP, TNK2, TRAF7,
SLC37A1, PLCD1, STAP2, TAPBP, PABPC1, H2AJ, RP11-271K11.1, PPL, CACNG4, CITED4, MTSS2, DGAT1, PCDH1, TNFRSF21, TGM5, EPHA1, FLII, DTX4, RP11-565P22.6, DNAJC5, ABHD12, DUXAP2, SCPEP1, EML3, AP5B1,
SLC45A3, TNFAIP2, CLDN23, HR, AGR3, FXYD3, PRKCD, RPS6KA4, KCNN4, TMEM184A, AGRN, PFKL, CTD-3199J23.6, TNK1, DTX2, GNA15, FRAT1, CNN2P1, GALNT3, LPAR5, LRP10, TMEM63B, CYSRT1, INAVA, AC006987.6,
PANX2, FGFR3, SLC49A4, IDUA, LTB4R2, SHKBP1, VSIR, GAA, TBC1D3L, IL17RE, TRIP10, KRT33A, STK11, SSH3, MARK2, ZDHHC5, AC010184.1, ELMO3, HES1, EDARADD, UNC93B8, NCOR2, PITPNM1, PTGES, SBNO2

Transcription factor: SREBF1 (sterol regulatory element binding transcription factor 1)
